Organism: Mus musculus
Source: miEAA, miRTarBase mature

microRNAs (25):
mmu-miR-1187, mmu-miR-122-5p, mmu-miR-139-5p, mmu-miR-194-5p, mmu-miR-24-3p, mmu-miR-3089-5p, mmu-miR-3106-5p, mmu-miR-329-3p, mmu-miR-3473c, mmu-miR-3475-3p, mmu-miR-362-3p, mmu-miR-3961, mmu-miR-466a-5p, mmu-miR-466e-5p, mmu-miR-466h-5p, mmu-miR-466i-3p, mmu-miR-466j, mmu-miR-466m-5p, mmu-miR-466n-5p, mmu-miR-466p-5p, mmu-miR-493-3p, mmu-miR-5114, mmu-miR-5133, mmu-miR-546, mmu-miR-669m-5p

microRNA set: Chrna1
